Gene set: PMC3727904 F2
Species: Homo sapiens
Database: Enrichr library PFOCR Pathways 2023
Study: PMC3727904
Set type: genes read from a pathway figure of a published paper
Resource: https://pfocr.wikipathways.org/

Genes (11):
CASP1, CD14, IFNG, IL22, IL22B, LTBR, MYD88, PYY, TLR4, TLR5, TLR9
